RIBL(WBbt:0003956)
Caenorhabditis elegans, WormEnrichr library Anatomic Associations WormBase 2018

Set type: genes associated with an anatomical structure

Genes (21):
- mgl-3 (G-protein coupled receptors family 3 profile domain-containing protein)
- dop-5 (G-protein coupled receptors family 1 profile domain-containing protein)
- flp-20 (FMRF-Like Peptide)
- sto-3 (Stomatin-3)
- rig-6 (Contactin rig-6)
- unc-25 (Glutamate decarboxylase;Glutamate decarboxylase 1)
- acr-16 (Acetylcholine receptor subunit alpha-type acr-16)
- egl-4 (cGMP-dependent protein kinase;cGMP-dependent protein kinase egl-4)
- unc-17 (Vesicular acetylcholine transporter unc-17)
- unc-9 (Innexin;Innexin unc-9)
- zig-5 (Zwei Ig domain protein zig-5)
- unc-29 (Acetylcholine receptor subunit beta-type unc-29)
- cho-1 (High-affinity choline transporter 1)
- ser-4 (G-protein coupled receptors family 1 profile domain-containing protein)
- snf-11 (Transporter)
- unc-46 (Lysosome-associated membrane glycoprotein 5)
- coel-1 (Tubulin-specific chaperone cofactor E-like protein)
- dop-6 (G-protein coupled receptors family 1 profile domain-containing protein)
- aptf-1 (Transcription factor aptf-1)
- tax-6 (Serine/threonine-protein phosphatase 2B catalytic subunit)
- unc-47 (Vesicular GABA transporter)
